microRNA set: NONMMUG020040
Species: Mus musculus
Database: miEAA, NPInter mature

microRNAs (5):
- mmu-miR-136-5p
- mmu-miR-217-5p
- mmu-miR-344d-3p
- mmu-miR-362-5p
- mmu-miR-500-3p
